Organism: Homo sapiens
Source: DisGeNET, all sources
Class: Neoplastic Process; Experimental Model of Disease

Score 0.3 or more (110):
TP53, AFP, ALAS2, APOA4, APOC2, FAS, ATP7A, ATP7B, BAK1, CCND1, BCL2, BCL2L1, CD63, CDH1, SLC31A1, CP, CTNNB1, CYP1A2, CYP2E1, ENO2, F12, FOXM1, GJB1, GLUL, GRP,
GSTP1, HGF, HRAS, IL6, JAK2, KDR, KRAS, MET, MFGE8, CXCL9, MMP2, MYC, PRDX1, PML, PPAT, MAPK1, MAPK3, RB1, CCL20, SOX4, SPP1, SQLE, STAT3, TEK, TGFA,
TGFB1, TK1, TNF, IKBKG, SOCS1, TNFRSF10B, TSC22D1, RGN, NR1I3, RRAS2, CCNDBP1, BBC3, MPEG1, H19, MIRLET7B, MIRLET7D, MIRLET7E, MIRLET7I, MIR10A, MIR125A, MIR145, MIR18A, MIR181C, MIR183, MIR186,
MIR195, MIR200B, MIR206, MIR212, MIR221, MIR26B, MIR301A, MIR30A, MIR30B, MIR30D, MIR30E, MIR34A, MIR98, MIR99B, MIR324, MIR331, MIR335, MIR338, MIR339, MIR340, MIR196B, MIR383, MIR429, MIR409, MIR181D,
MIR505, MIR483, MIR539, MIR598, MIR92B, MIR652, MIR671, MIR300, MIR708, MIR760

Score 0.1 to 0.3 (7):
- CA3 (carbonic anhydrase 3)
- CYP2A7 (cytochrome P450 family 2 subfamily A member 7)
- CYP2C8 (cytochrome P450 family 2 subfamily C member 8)
- CYP2F1 (cytochrome P450 family 2 subfamily F member 1)
- CYP3A5 (cytochrome P450 family 3 subfamily A member 5)
- MIR26A1 (microRNA 26a-1)
- MIR371A (microRNA 371a)

Score below 0.1, mostly text-mined (8):
- CTNND1 (catenin delta 1)
- HNRNPU (heterogeneous nuclear ribonucleoprotein U)
- IGSF1 (immunoglobulin superfamily member 1)
- NOP2 (NOP2 nucleolar protein)
- RASA1 (RAS p21 protein activator 1)
- BRD8 (bromodomain containing 8)
- NSUN5 (NOP2/Sun RNA methyltransferase 5)
- NAA25 (N-alpha-acetyltransferase 25, NatB auxiliary subunit)

Disease: Hepatoma, Novikoff
UMLS: C0019208
